Organism: Mus musculus
Source: miEAA, SM2miR mature

microRNAs (6):
- mmu-miR-182-5p
- mmu-miR-122-5p
- mmu-miR-23a-3p
- mmu-miR-18b-5p
- mmu-miR-18a-5p
- mmu-miR-31-5p

microRNA set: 2,3,7,8-tetrachlorodibenzo-p-dioxin (TCDD)
